Organism: Homo sapiens
Source: Enrichr library Jensen TISSUES (part 3 of 3)
Set type: genes or proteins expressed in a tissue or cell type
Resource: http://tissues.jensenlab.org/

Genes, continued:
PWP1, PWP2, PWWP2A, PWWP3B, PXDN, PXDNL, PXK, PXN, PYCARD, PYCR2, PYCR3, PYGB, PYGL, PYGM, PYHIN1, PYM1, PYROXD2, Q4VWZ7, QARS, QDPR, QKI, QNG1, QPCTL, QRICH1, QRICH2,
QRSL1, QSOX2, QTGAL, QTRT1, QTRT2, R3HCC1L, R3HDM1, R3HDM4, RAB10, RAB11A, RAB11B, RAB11FIP1, RAB11FIP3, RAB12, RAB13, RAB14, RAB15, RAB17, RAB18, RAB19, RAB1A, RAB1B, RAB21, RAB22A, RAB24,
RAB25, RAB27A, RAB27B, RAB28, RAB29, RAB2A, RAB2B, RAB30, RAB31, RAB32, RAB33B, RAB34, RAB35, RAB37, RAB38, RAB39A, RAB39B, RAB3A, RAB3B, RAB3C, RAB3D, RAB3GAP1, RAB3GAP2, RAB43, RAB4A,
RAB4B, RAB4BP, RAB5A, RAB5B, RAB5C, RAB5IF, RAB6A, RAB6B, RAB7A, RAB8A, RAB8B, RAB9A, RABAC1, RABEP1, RABEP2, RABGAP1, RABGAP1L, RABGGTA, RABGGTB, RABIF, RABL2A, RABL2B, RABL3, RABL6, RAC1,
RAC2, RAC3, RACK1, RAD1, RAD17, RAD21, RAD21L1, RAD23A, RAD23B, RAD50, RAD51B, RAD54L2, RAD9A, RAE1, RAF1, RAG1, RAI1, RAI14, RALA, RALB, RALBP1, RALGAPA1, RALGAPA2, RALGAPB, RALGPS1,
RALGPS2, RALY, RALYL, RAN, RANBP1, RANBP10, RANBP2, RANBP3, RANBP6, RANBP9, RANGAP1, RAP1A, RAP1B, RAP1GAP2, RAP1GDS1, RAP2A, RAP2B, RAP2C, RAPGEF1, RAPGEF2, RAPH1, RAPSN, RARS1, RARS2, RASA1,
RASA2, RASA3, RASA4, RASA4B, RASAL1, RASAL2, RASAL3, RASGRF1, RASGRF2, RASGRP2, RASGRP3, RASL10B, RASSF2, RASSF3, RASSF4, RASSF5, RAVER1, RB1, RB1CC1, RBBP4, RBBP5, RBBP6, RBBP7, RBBP9, RBCK1,
RBFA, RBL2, RBM10, RBM12, RBM12B, RBM14, RBM15, RBM15B, RBM17, RBM19, RBM20, RBM22, RBM23, RBM24, RBM25, RBM26, RBM27, RBM28, RBM3, RBM33, RBM34, RBM38, RBM39, RBM42, RBM45,
RBM46, RBM4B, RBM5, RBM6, RBM7, RBM8A, RBMX, RBMX2, RBMXL1, RBMXL2, RBMXL3, RBMY1A1, RBMY1B, RBMY1D, RBMY1E, RBMY1F, RBMY1J, RBP7, RBPJ, RBSN, RC3H1, RCAN3, RCC1, RCC1L, RCC2,
RCHY1, RCL1, RCN1, RCN2, RCOR1, RCOR2, RCOR3, RCSD1, RDH11, RDH12, RDH13, RDH14, RDX, REC8, RECQL, RECQL5, REEP4, REEP5, REL, RELA, RELB, RELT, RENBP, REPIN1, REPS1,
REPS2, RER1, RERE, RESF1, REST, RETN, RETREG2, RETREG3, REV1, REXO1, REXO2, REXO4, RFC1, RFC2, RFC3, RFC4, RFC5, RFFL, RFT1, RFTN1, RFX1, RFX2, RFX3, RFX5, RFXANK,
RFXAP, RGL2, RGPD1, RGPD2, RGPD3, RGPD4, RGPD5, RGPD6, RGPD8, RGS10, RGS14, RGS17, RGS19, RGS20, RGS3, RHBDD1, RHBDF2, RHEB, RHOA, RHOB, RHOBTB2, RHOC, RHOF, RHOG, RHOH,
RHOJ, RHOQ, RHOT1, RHOT2, RIBC1, RIC8A, RIC8B, RICTOR, RIDA, RIF1, RIGI, RILPL1, RILPL2, RIMOC1, RIMS2, RIN2, RIN3, RING1, RINL, RINT1, RIOK1, RIOK2, RIOK3, RIOX2, RIPK1,
RIPK2, RIPK3, RIPK4, RIPOR1, RIPOR2, RIT1, RIT2, RLF, RMC1, RMDN1, RMDN2, RMDN3, RMND1, RMND5A, RMP64, RNASE2, RNASE3, RNASE6, RNASEH1, RNASEH2A, RNASEH2B, RNASEH2C, RNASEK-C17orf49, RNASEL, RNF10,
RNF103, RNF113A, RNF114, RNF115, RNF121, RNF123, RNF126, RNF13, RNF130, RNF135, RNF138, RNF14, RNF141, RNF146, RNF157, RNF166, RNF168, RNF169, RNF17, RNF170, RNF181, RNF185, RNF2, RNF20, RNF207,
RNF213, RNF214, RNF216, RNF220, RNF25, RNF31, RNF34, RNF40, RNF41, RNF5, RNFT1, RNGTT, RNH1, RNMT, RNPC3, RNPEP, RNPS1, RO60, ROCK1, ROCK2, ROMO1, RP1-241P17, RP2, RP9, RPA1,
RPA2, RPA3, RPAIN, RPAP1, RPAP2, RPAP3, RPE, RPF1, RPF2, RPGRIP1, RPGRIP1L, RPIA, RPL10, RPL10A, RPL10L, RPL11, RPL12, RPL13, RPL13A, RPL14, RPL15, RPL17-C18orf32, RPL18, RPL18A, RPL19,
RPL21, RPL22, RPL22L1, RPL23, RPL23A, RPL24, RPL26, RPL26L1, RPL27, RPL27A, RPL28, RPL29, RPL3, RPL30, RPL31, RPL32, RPL34, RPL35, RPL35A, RPL36, RPL36A, RPL36AL, RPL37, RPL37A, RPL38,
RPL39, RPL3L, RPL4, RPL5, RPL6, RPL7, RPL7A, RPL7L1, RPL8, RPL9, RPLP0, RPLP1, RPLP2, RPN1, RPN2, RPP14, RPP30, RPP38, RPP40, RPRD1A, RPRD1B, RPRD2, RPS10, RPS11, RPS12,
RPS13, RPS14, RPS15, RPS15A, RPS16, RPS17, RPS18, RPS19, RPS19BP1, RPS2, RPS20, RPS21, RPS23, RPS24, RPS25, RPS26, RPS27, RPS27A, RPS27L, RPS28, RPS29, RPS3, RPS3A, RPS4X, RPS4Y1,
RPS4Y2, RPS5, RPS6, RPS6KA1, RPS6KA2, RPS6KA3, RPS6KA4, RPS6KA5, RPS6KA6, RPS6KB1, RPS6KB2, RPS6KC1, RPS7, RPS8, RPS9, RPSA, RPSA2, RPTOR, RPUSD2, RRAGA, RRAGB, RRAGC, RRAGD, RRAS, RRAS2,
RRBP1, RREB1, RRM1, RRM2, RRM2B, RRN3, RRP1, RRP12, RRP15, RRP1B, RRP36, RRP7A, RRP8, RRP9, RRS1, RSBN1, RSBN1L, RSF1, RSL1D1, RSL24D1, RSPH10B, RSPH10B2, RSRC1, RSRC2, RSU1,
RTCA, RTCB, RTF1, RTF2, RTN1, RTN3, RTN4, RTN4IP1, RTRAF, RUBCN, RUBCNL, RUFY1, RUFY2, RUFY3, RUNX1, RUNX2, RUNX3, RUSC2, RUSF1, RUVBL1, RUVBL2, RWDD1, RWDD4, RXFP3, RXRA,
RXRB, RYBP, RYR2, S100A10, S100A11, S100A12, S100A13, S100A4, S100A6, S100A8, S100A9, S100B, S1PR4, SAAL1, SACK1C, SACK1E, SACM1L, SAE1, SAFB, SAFB2, SAMD1, SAMD3, SAMD9, SAMD9L, SAMHD1,
SAMM50, SAMSN1, SAP130, SAP18, SAP30, SAP30BP, SAP30L, SAR1A, SAR1B, SARM1, SARNP, SARS1, SARS2, SART1, SART3, SASH1, SASH3, SATB1, SATB2, SAV1, SAXO6, SBDS, SBF1, SBF2, SBNO1,
SBNO2, SCAF1, SCAF11, SCAF4, SCAF8, SCAMP2, SCAMP3, SCAMP4, SCAPER, SCARA5, SCARB2, SCARF2, SCCPDH, SCD, SCFD1, SCFD2, SCG2, SCIMP, SCLY, SCO1, SCO2, SCP2, SCP2D1, SCPEP1, SCRIB,
SCRN1, SCRN2, SCRN3, SCYL1, SCYL2, SCYL3, SDCBP, SDCCAG8, SDE2, SDF2, SDF2L1, SDHA, SDHAF1, SDHB, SDHC, SDHD, SDK2, SDR39U1, SEC11A, SEC11C, SEC13, SEC14L1, SEC16A, SEC22A, SEC23A,
SEC23B, SEC23IP, SEC24A, SEC24B, SEC24C, SEC24D, SEC31A, SEC31B, SEC61A1, SEC61A2, SEC61B, SEC62, SEC63, SECISBP2L, SEH1L, SEL1L, SEL1L3, SELENOF, SELENOH, SELENOO, SELENOS, SELENOW, SELL, SELP, SELPLG,
SEMA4C, SEMA4D, SEMA4F, SEMA5B, SENP1, SENP3, SENP5, SENP6, SENP7, SEPHS1, SEPTIN1, SEPTIN10, SEPTIN11, SEPTIN14, SEPTIN2, SEPTIN4, SEPTIN5, SEPTIN6, SEPTIN7, SEPTIN8, SEPTIN9, SERBP1, SERF2, SERINC1, SERPINA1,
SERPINB1, SERPINB10, SERPINB2, SERPINB6, SERPINB8, SERPINB9, SERPINH1, SERPINI1, SERPINI2, SESN1, SESN2, SESN3, SET, SETD1A, SETD1B, SETD2, SETD3, SETDB1, SETMAR, SETX, SF1, SF3A1, SF3A2, SF3A3, SF3B1,
SF3B2, SF3B3, SF3B4, SF3B5, SF3B6, SFI1, SFN, SFPQ, SFSWAP, SFT2D2, SFT2D3, SFXN1, SFXN2, SFXN3, SFXN4, SFXN5, SGF29, SGPL1, SGPP1, SGSH, SGTA, SGTB, SH2B2, SH2D1A, SH2D3C,
SH2D4B, SH3BGRL, SH3BGRL3, SH3BP1, SH3BP5, SH3BP5L, SH3D19, SH3GL1, SH3GL2, SH3GLB1, SH3GLB2, SH3KBP1, SHANK1, SHC1, SHCBP1, SHFL, SHKBP1, SHMT1, SHMT2, SHOC2, SHPK, SHPRH, SHQ1, SHROOM2, SHTN1,
SIAE, SIDT2, SIGIRR, SIGLEC10, SIGLEC5, SIGLEC7, SIGLEC9, SIGMAR1, SIK3, SIKE1, SIM1, SIN3A, SIN3B, SIPA1, SIPA1L1, SIPA1L2, SIPA1L3, SIRAL1, SIRPA, SIRPB1, SIRPG, SIRT1, SIRT2, SIRT3, SIRT5,
SIRT7, SIT1, SIX5, SKAP1, SKAP2, SKI, SKIC2, SKIC3, SKIC8, SKIL, SKP1, SLA, SLAIN1, SLAIN2, SLAMF1, SLAMF6, SLBP, SLC12A1, SLC12A3, SLC12A4, SLC12A5, SLC12A6, SLC12A7, SLC12A9, SLC15A4,
SLC16A1, SLC16A3, SLC18B1, SLC1A4, SLC1A5, SLC25A1, SLC25A10, SLC25A11, SLC25A12, SLC25A13, SLC25A17, SLC25A18, SLC25A19, SLC25A20, SLC25A22, SLC25A23, SLC25A24, SLC25A25, SLC25A26, SLC25A27, SLC25A28, SLC25A3, SLC25A30, SLC25A31, SLC25A4,
SLC25A40, SLC25A42, SLC25A46, SLC25A5, SLC25A51, SLC25A52, SLC25A6, SLC27A3, SLC27A4, SLC2A1, SLC2A14, SLC2A3, SLC2A5, SLC2A6, SLC30A5, SLC30A6, SLC30A7, SLC30A9, SLC32A1, SLC33A1, SLC35A3, SLC35B2, SLC35B4, SLC35E1, SLC35E2A,
SLC35E2B, SLC35F2, SLC35F6, SLC37A1, SLC38A1, SLC38A10, SLC38A7, SLC39A11, SLC39A4, SLC39A7, SLC3A2, SLC41A3, SLC44A1, SLC44A2, SLC4A1, SLC4A11, SLC4A1AP, SLC4A2, SLC4A3, SLC4A7, SLC5A1, SLC60A2, SLC61A1, SLC66A2, SLC66A3,
SLC67A1, SLC75A1, SLC7A13, SLC7A5, SLC7A6OS, SLC9A1, SLC9A2, SLC9A4, SLC9A6, SLC9A7, SLC9A9, SLC9B2, SLC9C2, SLCO3A1, SLF2, SLFN11, SLFN13, SLFN5, SLIRP, SLIT1, SLK, SLMAP, SLTM, SLU7, SLX4,
SLX4IP, SLX9, SMAD1, SMAD2, SMAD3, SMAD4, SMAD5, SMAD9, SMAP1, SMAP2, SMARCA1, SMARCA2, SMARCA4, SMARCA5, SMARCAD1, SMARCAL1, SMARCB1, SMARCC1, SMARCC2, SMARCD1, SMARCD2, SMARCD3, SMARCE1, SMC1A, SMC1B,
SMC2, SMC3, SMC4, SMC5, SMC6, SMCHD1, SMDT1, SMG1, SMG6, SMG7, SMG8, SMG9, SMIM7, SMIM8, SMN1, SMN2, SMNDC1, SMO, SMPD1, SMPD2, SMPD4, SMS, SMU1, SMUG1, SMYD3,
SMYD4, SMYD5, SNAP23, SNAP29, SNAP91, SNAPC1, SNAPC4, SNAPIN, SNCA, SND1, SNF8, SNIP1, SNRK, SNRNP200, SNRNP27, SNRNP40, SNRNP70, SNRPA, SNRPA1, SNRPB, SNRPB2, SNRPC, SNRPD1, SNRPD2, SNRPD3,
SNRPE, SNRPF, SNRPG, SNRPN, SNTB1, SNU13, SNURF, SNW1, SNX1, SNX11, SNX12, SNX13, SNX15, SNX17, SNX18, SNX19, SNX2, SNX20, SNX22, SNX24, SNX25, SNX27, SNX29, SNX3, SNX32,
SNX4, SNX5, SNX6, SNX8, SNX9, SOAT1, SOD1, SOD2, SON, SORCS2, SORD, SORL1, SORT1, SOS1, SOS2, SOWAHC, SOX7, SP1, SP100, SP110, SP140, SP140L, SP2, SP3, SP4,
SP5, SP6, SP7, SP8, SP9, SPAG16, SPAG7, SPAG8, SPAG9, SPARC, SPARCL1, SPART, SPAST, SPATA13, SPATA17, SPATA20, SPATA31J1, SPATA7, SPATS2, SPCS1, SPCS2, SPCS3, SPECC1, SPECC1L, SPEF2,
SPEN, SPG11, SPG21, SPG7, SPICE1, SPIN1, SPIRE1, SPIRE2, SPN, SPNS1, SPOPL, SPOUT1, SPPL2A, SPRYD4, SPTA1, SPTAN1, SPTB, SPTBN1, SPTBN2, SPTBN4, SPTBN5, SPTLC1, SPTLC2, SPTY2D1, SQLE,
SQOR, SQSTM1, SRA1, SRBD1, SRC, SRCAP, SRCIN1, SREK1, SRFBP1, SRGAP1, SRGAP2, SRGAP3, SRGN, SRI, SRM, SRP14, SRP19, SRP54, SRP68, SRP72, SRP9, SRPK1, SRPK2, SRPK3, SRPRA,
SRPRB, SRRM1, SRRM2, SRRT, SRSF1, SRSF10, SRSF11, SRSF12, SRSF2, SRSF3, SRSF4, SRSF5, SRSF6, SRSF7, SRSF9, SSB, SSBP1, SSBP2, SSBP3, SSBP4, SSH1, SSH2, SSH3, SSNA1, SSR1,
SSR2, SSR3, SSR4, SSRP1, SSTR3, SSU72, SSX5, ST13, ST14, ST3GAL1, ST6GAL1, STAB1, STAB2, STAG1, STAG2, STAG3, STAM, STAM2, STAMBP, STAMBPL1, STARD10, STARD13, STARD3, STARD3NL, STARD7,
STARD9, STAT1, STAT2, STAT3, STAT4, STAT5A, STAT5B, STAT6, STAU1, STAU2, STC1, STEAP3, STEAP4, STEEP1, STIM1, STIM2, STING1, STIP1, STK10, STK11IP, STK17B, STK25, STK26, STK3, STK32C,
STK36, STK38, STK38L, STK39, STK4, STMN1, STMN2, STMN3, STMN4, STOM, STOML2, STPG4, STRAP, STRBP, STRIP1, STRIP2, STRN, STRN3, STRN4, STT3A, STT3B, STUB1, STX10, STX11, STX12,
STX16, STX17, STX18, STX3, STX4, STX5, STX6, STX7, STX8, STXBP1, STXBP2, STXBP3, STXBP5, STXBP5L, STYX, SUB1, SUCLA2, SUCLG1, SUCLG2, SUDS3, SUGP1, SUGP2, SUGT1, SULT1A1, SULT1A2,
SULT1A4, SULT1B1, SUMF2, SUMO1, SUMO2, SUMO3, SUMO4, SUN1, SUN2, SUPT16H, SUPT3H, SUPT4H1, SUPT5H, SUPT6H, SUPT7L, SUPV3L1, SURF1, SURF2, SURF4, SURF6, SUZ12, SVIP, SVOPL, SWAP70, SWI5,
SYAP1, SYCE2, SYCP1, SYF2, SYK, SYMPK, SYNCRIP, SYNE1, SYNE2, SYNE3, SYNGAP1, SYNGR1, SYNGR2, SYNGR3, SYNJ1, SYNJ2, SYNJ2BP, SYNRG, SYPL1, SYTL1, SYTL2, SYVN1, SZRD1, SZT2, TAB1,
TAB2, TACC1, TACC2, TACC3, TACO1, TADA1, TADA2B, TADA3, TAF1, TAF10, TAF11, TAF12, TAF15, TAF1A, TAF1L, TAF2, TAF3, TAF4, TAF4B, TAF5, TAF5L, TAF6, TAF6L, TAF7, TAF8,
TAF9, TAF9B, TAFAZZIN, TAGAP, TAGLN2, TAGLN3, TAL1, TALDO1, TAMM41, TANC1, TANGO2, TANGO6, TANK, TAOK1, TAOK2, TAOK3, TAP1, TAP2, TAPBP, TAPBPL, TAPT1, TARBP1, TARBP2, TARDBP, TARS1,
TARS2, TARS3, TASOR, TASOR2, TATDN1, TATDN2, TATDN3, TAX1BP1, TBC1D1, TBC1D10A, TBC1D10B, TBC1D10C, TBC1D13, TBC1D14, TBC1D15, TBC1D16, TBC1D17, TBC1D2, TBC1D22A, TBC1D22B, TBC1D23, TBC1D24, TBC1D25, TBC1D2B, TBC1D32,
TBC1D4, TBC1D5, TBC1D7, TBC1D8B, TBC1D9, TBC1D9B, TBCA, TBCB, TBCC, TBCD, TBCE, TBCEL, TBCK, TBK1, TBL1X, TBL1XR1, TBL1Y, TBL2, TBL3, TBP, TBPL1, TBPL2, TBR1, TBXAS1, TCAF1,
TCEA1, TCEA2, TCEAL1, TCEAL2, TCEAL3, TCEAL5, TCEAL6, TCERG1, TCERG1L, TCF12, TCF20, TCF25, TCF3, TCF4, TCF7, TCF7L1, TCF7L2, TCHH, TCHP, TCIRG1, TCL1A, TCOF1, TCP1, TCP10L, TCP11L1,
TCP11L2, TDP1, TDP2, TDRD15, TDRD3, TDRD6, TDRD7, TDRKH, TECPR1, TECPR2, TECR, TEFM, TEK, TEKT5, TELO2, TENT4B, TENT5D, TEP1, TERF1, TERF2, TERF2IP, TERT, TES, TESC, TESK2,
TET2, TET3, TEX10, TEX15, TEX264, TEX36, TEX47, TF, TFAM, TFAP4, TFB1M, TFCP2, TFCP2L1, TFE3, TFEB, TFEC, TFG, TFIP11, TFPT, TFRC, TGFB1, TGFBR2, TGFBRAP1, TGM2, TGOLN2,
TGS1, THADA, THAP11, THAP12, THAP7, THBS1, THBS2, THBS3, THEM4, THEM6, THEMIS, THEMIS2, THG1L, THNSL1, THOC1, THOC2, THOC3, THOC5, THOC6, THOC7, THOP1, THRAP3, THUMPD1, THUMPD3, THYN1,
TIA1, TIAL1, TICAM2, TIE1, TIGAR, TIMCC, TIMELESS, TIMM10, TIMM10B, TIMM13, TIMM17B, TIMM21, TIMM22, TIMM23B, TIMM29, TIMM44, TIMM50, TIMM8A, TIMM8B, TIMM9, TIMMDC1, TINF2, TIPE2, TIPE3, TIPIN,
TIPRL, TJAP1, TK2, TKFC, TKT, TLE1, TLE2, TLE3, TLE4, TLE5, TLK1, TLK2, TLL1, TLN1, TLN2, TLR2, TLR3, TLR7, TLR8, TLR9, TM4SF4, TM7SF3, TM9SF1, TM9SF2, TM9SF3,
TM9SF4, TMA16, TMA7, TMBIM6, TMC2, TMC6, TMC8, TMCC1, TMCC2, TMCC3, TMCO1, TMCO4, TMCO6, TMED1, TMED10, TMED2, TMED3, TMED4, TMED5, TMED8, TMED9, TMEM101, TMEM102, TMEM106B, TMEM109,
TMEM11, TMEM115, TMEM126A, TMEM126B, TMEM134, TMEM14C, TMEM154, TMEM160, TMEM165, TMEM167B, TMEM168, TMEM175, TMEM179B, TMEM184C, TMEM192, TMEM201, TMEM205, TMEM208, TMEM209, TMEM214, TMEM222, TMEM223, TMEM230, TMEM236, TMEM243,
TMEM245, TMEM254, TMEM256, TMEM259, TMEM263, TMEM33, TMEM35B, TMEM38B, TMEM41B, TMEM43, TMEM63A, TMEM65, TMEM68, TMEM70, TMEM82, TMEM87A, TMEM87B, TMEM9, TMEM9B, TMF1, TMLHE, TMOD1, TMOD2, TMOD3, TMPO,
TMPPE, TMPRSS13, TMSB10, TMSB15A, TMSB4X, TMT1A, TMT1B, TMTC3, TMUB1, TMUB2, TMX1, TMX2, TMX3, TMX4, TNFAIP2, TNFAIP8, TNFRSF13C, TNFRSF1B, TNFSF13B, TNIK, TNIP1, TNIP2, TNK2, TNNC2, TNNI2,
TNNI3, TNNI3K, TNNT2, TNNT3, TNPO1, TNPO2, TNPO3, TNRC18, TNRC6B, TNS1, TNS2, TNS3, TOE1, TOLLIP, TOM1, TOM1L1, TOM1L2, TOMM20, TOMM22, TOMM34, TOMM40, TOMM40L, TOMM5, TOMM6, TOMM7,
TOMM70, TOP1, TOP1MT, TOP2A, TOP2B, TOP3A, TOP6BL, TOR1A, TOR1AIP1, TOR1AIP2, TOR1B, TOR2A, TOR3A, TOR4A, TOX, TOX2, TOX3, TOX4, TP53BP1, TP53I11, TP53I3, TP53INP2, TP53RK, TPBG, TPCN1,
TPD52, TPD52L1, TPD52L2, TPI1, TPK1, TPM1, TPM2, TPM4, TPMT, TPP1, TPP2, TPR, TPRG1, TPRG1L, TPRKB, TPT1, TPTE, TRA2A, TRA2B, TRABD, TRADD, TRAF2, TRAF3, TRAF3IP2, TRAF3IP3,
TRAF5, TRAF6, TRAFD1, TRAM1, TRANK1, TRAP1, TRAPPC1, TRAPPC10, TRAPPC11, TRAPPC12, TRAPPC13, TRAPPC2, TRAPPC3, TRAPPC4, TRAPPC5, TRAPPC6A, TRAPPC6B, TRAPPC8, TRAPPC9, TRAT1, TREML1, TREML2, TRIB3, TRIM11, TRIM13,
TRIM14, TRIM16, TRIM16L, TRIM21, TRIM22, TRIM24, TRIM25, TRIM26, TRIM27, TRIM28, TRIM29, TRIM32, TRIM33, TRIM38, TRIM4, TRIM40, TRIM41, TRIM44, TRIM45, TRIM5, TRIM56, TRIM6, TRIM63, TRIM65, TRIO,
TRIOBP, TRIP10, TRIP11, TRIP12, TRIP4, TRIP6, TRIQK, TRIR, TRMT1, TRMT10C, TRMT112, TRMT13, TRMT1L, TRMT2A, TRMT2B, TRMT5, TRMT6, TRMT61A, TRMT61B, TRMU, TRNT1, TRO, TRPM3, TRPM4, TRPM5,
TRPV2, TRPV3, TRRAP, TRUB1, TSC1, TSC2, TSC22D2, TSC22D4, TSEN15, TSEN34, TSEN54, TSFM, TSG101, TSKS, TSLIG1, TSLIG2, TSLIG3A, TSLIG3B, TSLIG3C, TSN, TSNAX, TSNAXIP1, TSPAN13, TSPAN14, TSPAN3,
TSPAN33, TSPO, TSPOAP1, TSPYL1, TSPYL2, TSPYL4, TSPYL5, TSR1, TSR2, TSR3, TSSC4, TSSK1B, TSSK3, TST, TSTD1, TTC1, TTC12, TTC13, TTC17, TTC19, TTC21A, TTC27, TTC3, TTC33, TTC38,
TTC39A, TTC39C, TTC4, TTC5, TTC7A, TTC7B, TTC8, TTC9, TTC9C, TTF1, TTF2, TTI1, TTLL12, TTLL6, TTLL7, TTN, TTPA, TTPAL, TUBA1A, TUBA1B, TUBA1C, TUBA3C, TUBA3D, TUBA3E, TUBA4A,
TUBA8, TUBAL3, TUBB, TUBB1, TUBB2A, TUBB2B, TUBB3, TUBB4A, TUBB4B, TUBB6, TUBB8, TUBG1, TUBG2, TUBGCP2, TUBGCP3, TUBGCP4, TUBGCP6, TUFM, TUT1, TUT4, TUT7, TWF1, TWF2, TWIST1, TWIST2,
TWNK, TXLNA, TXLNB, TXLNG, TXN, TXN2, TXNDC12, TXNDC17, TXNDC5, TXNDC9, TXNIP, TXNL1, TXNL4A, TXNRD1, TYK2, TYMP, TYROBP, TYSND1, TYW1, TYW3, U2AF1, U2AF1L4, U2AF2, U2SURP, UACA,
UAP1, UAP1L1, UBA1, UBA2, UBA3, UBA5, UBA52, UBA6, UBA7, UBAC1, UBAC2, UBAP1, UBAP2, UBAP2L, UBASH3A, UBASH3B, UBB, UBC, UBE2A, UBE2B, UBE2D1, UBE2D2, UBE2D3, UBE2D4, UBE2E1,
UBE2E2, UBE2E3, UBE2G1, UBE2H, UBE2I, UBE2J1, UBE2K, UBE2L3, UBE2L6, UBE2M, UBE2N, UBE2NL, UBE2O, UBE2Q1, UBE2Q2, UBE2R2, UBE2V1, UBE2V2, UBE2Z, UBE3A, UBE3C, UBE4A, UBE4B, UBFD1, UBL3,
UBL4A, UBL5, UBL7, UBLCP1, UBN1, UBP1, UBQLN1, UBQLN2, UBQLN4, UBR1, UBR2, UBR3, UBR4, UBR5, UBR7, UBTF, UBXN1, UBXN4, UBXN6, UBXN7, UCHL1, UCHL3, UCHL5, UCKL1, UCP1,
UEVLD, UFC1, UFD1, UFL1, UFM1, UFSP2, UGDH, UGGT1, UGGT2, UGP2, UGT1A4, UGT1A7, UHRF2, UIMC1, ULK1, ULK3, UMPS, UNC119, UNC119B, UNC13D, UNC45A, UNC5B, UNC93B1, UNG, UNK,
UNKL, UPF1, UPF2, UPF3A, UPF3B, UPK3B, UPRT, UQCC1, UQCC2, UQCC3, UQCC4, UQCR10, UQCRB, UQCRC1, UQCRC2, UQCRFS1, UQCRH, UQCRQ, URB1, URB2, URI1, URM1, UROD, USE1, USF1,
USF2, USH1C, USO1, USP10, USP11, USP12, USP13, USP14, USP15, USP16, USP19, USP20, USP22, USP24, USP25, USP28, USP3, USP33, USP34, USP36, USP38, USP39, USP4, USP44, USP47,
USP48, USP5, USP6NL, USP7, USP8, USP9X, USP9Y, UST, UTP11, UTP14A, UTP14C, UTP15, UTP18, UTP20, UTP23, UTP25, UTP3, UTP4, UTP6, UTRN, UTY, UVRAG, UVSSA, UXT, VAC14,
VAMP1, VAMP2, VAMP3, VAMP4, VAMP5, VAMP7, VAMP8, VAPA, VAPB, VARS1, VARS2, VASP, VAT1, VAV1, VAV2, VAV3, VBP1, VCAM1, VCF1, VCL, VCP, VCPIP1, VDAC1, VDAC2, VDAC3,
VEZF1, VIM, VIPAS39, VIRMA, VKORC1, VKORC1L1, VMA12, VMA21, VMP1, VNN2, VPS13A, VPS13B, VPS13C, VPS13D, VPS16, VPS18, VPS25, VPS26A, VPS26B, VPS26C, VPS28, VPS29, VPS33A, VPS33B, VPS35,
VPS35L, VPS36, VPS37A, VPS37B, VPS39, VPS41, VPS45, VPS4A, VPS4B, VPS50, VPS51, VPS52, VPS53, VPS54, VPS72, VPS8, VRK1, VRK2, VRK3, VSIR, VSTM4, VTA1, VTI1A, VTI1B, VWA3B,
VWA5A, VWA5B1, VWA8, VWF, WAC, WAPL, WARS1, WARS2, WAS, WASF2, WASF3, WASH4P, WASHC2A, WASHC3, WASHC4, WASHC5, WBP1, WBP11, WBP2, WBP4, WDCP, WDFY1, WDFY2, WDFY4, WDR1,
WDR11, WDR12, WDR13, WDR18, WDR24, WDR25, WDR26, WDR3, WDR33, WDR35, WDR36, WDR37, WDR4, WDR43, WDR44, WDR45, WDR45B, WDR46, WDR48, WDR5, WDR55, WDR59, WDR6, WDR64, WDR7,
WDR70, WDR74, WDR75, WDR77, WDR81, WDR82, WDR89, WDR91, WDSUB1, WDTC1, WEE1, WFIKKN1, WIPF1, WIPI2, WIZ, WNK1, WNK2, WNK3, WNK4, WRAP53, WRAP73, WRN, WRNIP1, WT1, WTAP,
WTIP, WWC3, WWP1, WWP2, XAB2, XDH, XIAP, XIRP2, XPA, XPC, XPNPEP1, XPNPEP3, XPO4, XPO5, XPO6, XPO7, XPOT, XRCC1, XRCC4, XRCC5, XRCC6, XRN1, XRN2, XTBD1, YAF2,
YARS1, YARS2, YBX1, YBX2, YBX3, YDJC, YEATS2, YEATS4, YES1, YIF1A, YIF1B, YIPF3, YIPF4, YIPF5, YJU2, YJU2B, YKT6, YLPM1, YME1L1, YPEL5, YTHDC1, YTHDC2, YTHDF1, YTHDF2, YWHAB,
YWHAE, YWHAG, YWHAH, YWHAQ, YWHAZ, YY1, YY1AP1, YY2, ZAP70, ZBED1, ZBTB1, ZBTB11, ZBTB14, ZBTB17, ZBTB18, ZBTB2, ZBTB21, ZBTB24, ZBTB33, ZBTB35, ZBTB38, ZBTB4, ZBTB40, ZBTB6, ZBTB7A,
ZBTB7B, ZC2HC1A, ZC3H11A, ZC3H12A, ZC3H12C, ZC3H12D, ZC3H13, ZC3H14, ZC3H15, ZC3H18, ZC3H3, ZC3H4, ZC3H6, ZC3H7A, ZC3H7B, ZC3H8, ZC3HAV1, ZC3HC1, ZCCHC10, ZCCHC17, ZCCHC7, ZCCHC8, ZCCHC9, ZCRB1, ZDHHC13,
ZDHHC14, ZDHHC20, ZDHHC3, ZDHHC5, ZDHHC6, ZDHHC8, ZEB1, ZEB2, ZER1, ZFAND1, ZFAND6, ZFAT, ZFC3H1, ZFHX2, ZFP14, ZFP2, ZFP28, ZFP36L2, ZFP42, ZFP62, ZFP91, ZFPL1, ZFR, ZFR2, ZFTRAF1,
ZFX, ZFY, ZFYVE16, ZFYVE19, ZFYVE21, ZFYVE26, ZGPAT, ZHX2, ZHX3, ZIC1, ZIC2, ZIC4, ZIM3, ZKSCAN1, ZKSCAN2, ZKSCAN4, ZKSCAN5, ZKSCAN7, ZKSCAN8, ZMAT2, ZMIZ1, ZMIZ2, ZMPSTE24, ZMYM2, ZMYM3,
ZMYM4, ZMYM5, ZMYND11, ZMYND8, ZNF100, ZNF106, ZNF107, ZNF112, ZNF114, ZNF117, ZNF12, ZNF124, ZNF132, ZNF135, ZNF136, ZNF138, ZNF14, ZNF141, ZNF143, ZNF146, ZNF148, ZNF155, ZNF16, ZNF160, ZNF175,
ZNF18, ZNF181, ZNF184, ZNF189, ZNF195, ZNF197, ZNF207, ZNF208, ZNF214, ZNF217, ZNF22, ZNF221, ZNF222, ZNF223, ZNF226, ZNF227, ZNF229, ZNF23, ZNF233, ZNF235, ZNF236, ZNF24, ZNF254, ZNF257, ZNF263,
ZNF264, ZNF266, ZNF267, ZNF273, ZNF276, ZNF277, ZNF28, ZNF280D, ZNF284, ZNF287, ZNF292, ZNF300, ZNF311, ZNF318, ZNF319, ZNF320, ZNF322, ZNF326, ZNF331, ZNF335, ZNF34, ZNF343, ZNF346, ZNF347, ZNF354A,
ZNF354B, ZNF354C, ZNF362, ZNF384, ZNF394, ZNF397, ZNF407, ZNF408, ZNF414, ZNF415, ZNF420, ZNF428, ZNF429, ZNF43, ZNF430, ZNF431, ZNF438, ZNF445, ZNF449, ZNF45, ZNF451, ZNF454, ZNF468, ZNF471, ZNF479,
ZNF48, ZNF480, ZNF483, ZNF484, ZNF485, ZNF491, ZNF492, ZNF493, ZNF501, ZNF502, ZNF506, ZNF510, ZNF512, ZNF512B, ZNF518B, ZNF519, ZNF525, ZNF526, ZNF527, ZNF528, ZNF529, ZNF530, ZNF534, ZNF536, ZNF540,
ZNF546, ZNF554, ZNF555, ZNF557, ZNF560, ZNF567, ZNF568, ZNF569, ZNF570, ZNF571, ZNF572, ZNF573, ZNF574, ZNF579, ZNF585A, ZNF586, ZNF592, ZNF593, ZNF597, ZNF598, ZNF599, ZNF600, ZNF606, ZNF609, ZNF611,
ZNF615, ZNF616, ZNF618, ZNF619, ZNF621, ZNF622, ZNF624, ZNF626, ZNF627, ZNF629, ZNF638, ZNF639, ZNF644, ZNF646, ZNF652, ZNF654, ZNF66, ZNF660, ZNF664, ZNF665, ZNF672, ZNF675, ZNF676, ZNF677, ZNF678,
ZNF680, ZNF681, ZNF682, ZNF687, ZNF691, ZNF692, ZNF695, ZNF696, ZNF7, ZNF701, ZNF704, ZNF706, ZNF708, ZNF709, ZNF709P, ZNF711, ZNF713, ZNF714, ZNF716, ZNF721, ZNF724, ZNF726, ZNF730, ZNF732, ZNF736,
ZNF74, ZNF740, ZNF749, ZNF75D, ZNF76, ZNF765, ZNF766, ZNF768, ZNF781, ZNF782, ZNF787, ZNF79, ZNF790, ZNF791, ZNF8, ZNF800, ZNF808, ZNF813, ZNF814, ZNF816, ZNF83, ZNF830, ZNF835, ZNF836, ZNF841,
ZNF844, ZNF845, ZNF85, ZNF852, ZNF860, ZNF879, ZNF880, ZNF90, ZNF91, ZNF92, ZNF93, ZNF98, ZNFX1, ZNHIT1, ZNHIT6, ZNRF2, ZP2, ZPR1, ZRANB2, ZRANB3, ZSCAN1, ZSCAN12, ZSCAN18, ZSCAN2, ZSCAN20,
ZSCAN21, ZSCAN22, ZSCAN25, ZSCAN29, ZSCAN32, ZW10, ZYX, ZZEF1, ZZZ3

Gene set: B-lymphocyte
